GO term: peptidyl-histidine dioxygenase activity
Species: Bos taurus
Database: Gene Ontology annotations
Description: Catalysis of the reaction: L-histidyl-[protein] + 2-oxoglutarate + O2 = (3S)-3-hydroxy-L-histidyl-[protein] + succinate + CO2.
Identifier: GO:0036139
Synonyms: protein-L-histidine (3S)-3-hydroxylase
Parent terms: is a 2-oxoglutarate-dependent dioxygenase activity; is a catalytic activity, acting on a protein
Aspect: molecular function
Evidence codes: IBA biological aspect of ancestor; IEA electronic annotation; ISS sequence or structural similarity

Genes annotated directly (3):
- RIOX2 (ribosomal oxygenase 2): enables, IEA
- HIF1AN (hypoxia inducible factor 1 subunit alpha inhibitor): enables, IBA; IEA
- RIOX1 (ribosomal oxygenase 1): enables, IEA; ISS
